3'-phosphoadenosine 5'-phosphosulfate metabolic process
Homo sapiens, Harmonizome dataset GO Biological Process Annotations 2023

The chemical reactions and pathways involving 3'-phosphoadenosine 5'-phosphosulfate, a naturally occurring mixed anhydride. It is an intermediate in the formation of a variety of sulfo compounds in biological systems. (Gene Ontology, GO_0050427)

Link: http://amigo.geneontology.org/amigo/term/GO_0050427
Set type: biological process
Association: gene-biological process associations from curated gene annotations
Measurement: association by literature curation

Genes (16):
- SULT1B1 (sulfotransferase family 1B member 1)
- TPST1 (tyrosylprotein sulfotransferase 1)
- PAPSS2 (3'-phosphoadenosine 5'-phosphosulfate synthase 2)
- SULT1A2 (sulfotransferase family 1A member 2)
- PAPSS1 (3'-phosphoadenosine 5'-phosphosulfate synthase 1)
- SULT1C4 (sulfotransferase family 1C member 4)
- SULT1C3 (sulfotransferase family 1C member 3)
- SULT2B1 (sulfotransferase family 2B member 1)
- SULT2A1 (sulfotransferase family 2A member 1)
- SULT1E1 (sulfotransferase family 1E member 1)
- SULT1A3 (sulfotransferase family 1A member 3)
- BPNT1 (3'(2'), 5'-bisphosphate nucleotidase 1)
- ABHD14B (abhydrolase domain containing 14B)
- SULT1A1 (sulfotransferase family 1A member 1)
- TPST2 (tyrosylprotein sulfotransferase 2)
- ENPP1 (ectonucleotide pyrophosphatase/phosphodiesterase 1)
